Bothriechis nigroviridis: curated Gene Ontology annotations
Source: UniProt-GOA
Evidence codes: EXP inferred from experiment

extracellular region (cellular component, GO:0005576)
- C0HJW8 (Phospholipase A2 homolog nigroviriditoxin acidic subunit A): located in, EXP PMID:20590130; located in, EXP PMID:25434534
- C0HJL8 (Phospholipase A2 nigroviriditoxin basic subunit B): located in, EXP PMID:25434534; located in, EXP PMID:20590130
